Compounds and their targets, Probes & Drugs
Organism: Homo sapiens
Each line gives the genes, then the name.

ICAM1 (biochemical pActivity 6.05); ITGAL (biochemical pActivity 6.05); ITGB2 (biochemical pActivity 6.05) -> PD146828
ICAM1 (biochemical pActivity 6.07); ITGAL (biochemical pActivity 6.07); ITGB2 (biochemical pActivity 6.07) -> PD147596
ICAM1 (biochemical pActivity 6.09); ITGAL (biochemical pActivity 6.09); ITGB2 (biochemical pActivity 6.09) -> PD145678
ICAM1 (biochemical pActivity 6.1); ITGAL (biochemical pActivity 6.1); ITGB2 (biochemical pActivity 6.1) -> PD145549
ICAM1 (biochemical pActivity 6.12); ITGAL (biochemical pActivity 6.12); ITGB2 (biochemical pActivity 6.12) -> PD145875
ICAM1 (biochemical pActivity 6.12); ITGAL (biochemical pActivity 6.12); ITGB2 (biochemical pActivity 6.12) -> PD146435
ICAM1 (biochemical pActivity 6.12); ITGAL (biochemical pActivity 6.12); ITGB2 (biochemical pActivity 6.12) -> PD147785
ICAM1 (biochemical pActivity 6.13); ITGAL (biochemical pActivity 6.13); ITGB2 (biochemical pActivity 6.13) -> PD146790
ICAM1 (biochemical pActivity 6.13); ITGAL (biochemical pActivity 6.13); ITGB2 (biochemical pActivity 6.13) -> PD147822
ICAM1 (biochemical pActivity 6.17); ITGAL (biochemical pActivity 6.17); ITGB2 (biochemical pActivity 6.17) -> PD145814
ICAM1 (biochemical pActivity 6.19); ITGAL (biochemical pActivity 6.19); ITGB2 (biochemical pActivity 6.19) -> PD147467
ICAM1 (biochemical pActivity 6.22); ITGAL (biochemical pActivity 6.22); ITGB2 (biochemical pActivity 6.22) -> PD147017
ICAM1 (biochemical pActivity 6.28); ITGAL (biochemical pActivity 6.28); ITGB2 (biochemical pActivity 6.28) -> PD145969
ICAM1 (biochemical pActivity 6.29); ITGAL (biochemical pActivity 6.29); ITGB2 (biochemical pActivity 6.29) -> PD146490
ICAM1 (biochemical pActivity 6.33); ITGAL (biochemical pActivity 6.33); ITGB2 (biochemical pActivity 6.33) -> PD146310
ICAM1 (biochemical pActivity 6.34); ITGAL (biochemical pActivity 6.34); ITGB2 (biochemical pActivity 6.34) -> PD147367
ICAM1 (biochemical pActivity 6.37); ITGAL (biochemical pActivity 6.37); ITGB2 (biochemical pActivity 6.37) -> PD145609
ICAM1 (biochemical pActivity 6.37); ITGAL (biochemical pActivity 6.37); ITGB2 (biochemical pActivity 6.37) -> PD146611
ICAM1 (biochemical pActivity 6.38); ITGAL (biochemical pActivity 6.38); ITGB2 (biochemical pActivity 6.38) -> PD147836
ICAM1 (biochemical pActivity 6.41); ITGAL (biochemical pActivity 6.41); ITGB2 (biochemical pActivity 6.41) -> PD146873
ICAM1 (biochemical pActivity 6.41); ITGAL (biochemical pActivity 6.41); ITGB2 (biochemical pActivity 6.41) -> PD147875
ICAM1 (biochemical pActivity 6.44); ITGAL (biochemical pActivity 6.44); ITGB2 (biochemical pActivity 6.44) -> PD146672
ICAM1 (biochemical pActivity 6.45); ITGAL (biochemical pActivity 6.45); ITGB2 (biochemical pActivity 6.45) -> PD145488
ICAM1 (biochemical pActivity 6.46); ITGAL (biochemical pActivity 6.46); ITGB2 (biochemical pActivity 6.46) -> PD147119
ICAM1 (biochemical pActivity 6.48); ITGAL (biochemical pActivity 6.48); ITGB2 (biochemical pActivity 6.48) -> PD145807
ICAM1 (biochemical pActivity 6.52); ITGAL (biochemical pActivity 6.52); ITGB2 (biochemical pActivity 6.52) -> PD146466
ICAM1 (biochemical pActivity 6.6); ITGAL (biochemical pActivity 6.6); ITGB2 (biochemical pActivity 6.6) -> PD145594
ICAM1 (biochemical pActivity 6.6); ITGAL (biochemical pActivity 6.6); ITGB2 (biochemical pActivity 6.6) -> PD145731
ICAM1 (biochemical pActivity 6.64); ITGAL (biochemical pActivity 6.64); ITGB2 (biochemical pActivity 6.64) -> PD145938
ICAM1 (biochemical pActivity 6.64); ITGAL (biochemical pActivity 6.64); ITGB2 (biochemical pActivity 6.64) -> PD146152
ICAM1 (biochemical pActivity 6.64); ITGAL (biochemical pActivity 6.64); ITGB2 (biochemical pActivity 6.64) -> PD146268
ICAM1 (biochemical pActivity 6.64); ITGAL (biochemical pActivity 6.64); ITGB2 (biochemical pActivity 6.64) -> PD147100
ICAM1 (biochemical pActivity 6.66); ITGAL (biochemical pActivity 6.66); ITGB2 (biochemical pActivity 6.66) -> PD146751
ICAM1 (biochemical pActivity 6.67); ITGAL (biochemical pActivity 6.67); ITGB2 (biochemical pActivity 6.67) -> PD145633
ICAM1 (biochemical pActivity 6.7); ITGAL (biochemical pActivity 6.7); ITGB2 (biochemical pActivity 6.7) -> PD146919
ICAM1 (biochemical pActivity 6.72); ITGAL (biochemical pActivity 6.72); ITGB2 (biochemical pActivity 6.72) -> PD146039
ICAM1 (biochemical pActivity 6.73); ITGAL (biochemical pActivity 6.73); ITGB2 (biochemical pActivity 6.73) -> PD147508
ICAM1 (biochemical pActivity 6.77); ITGAL (biochemical pActivity 6.77); ITGB2 (biochemical pActivity 6.77) -> PD146554
ICAM1 (biochemical pActivity 6.78); ITGAL (biochemical pActivity 6.78); ITGB2 (biochemical pActivity 6.78) -> PD146425
ICAM1 (biochemical pActivity 6.78); ITGAL (biochemical pActivity 6.78); ITGB2 (biochemical pActivity 6.78) -> PD146624
